Disease: congenital secretory sodium diarrhea 8
Species: Xenopus tropicalis
Database: Alliance of Genome Resources disease annotations
Description: A secretory diarrhea that has material basis in homozygous or compound heterozygous mutation in the SLC9A3 gene on chromosome 5p15.
Identifier: DOID:0060777
Synonyms: congenital sodium diarrhea; CSD; DIAR8; SLC9A3-RELATED CONDITION
Parent terms: is a secretory diarrhea; is a autosomal recessive disease; is a congenital diarrhea
Evidence codes: IEA electronic annotation

Associated genes (1):
- slc9a3 (solute carrier family 9 member A3): implicated via orthology, IEA based on SLC9A3 (Hsa)
